Organism: Homo sapiens
Source: Enrichr library BioPlex 2017
Set type: proteins that physically interact with the named protein or belong to its complex
Resource: http://bioplex.hms.harvard.edu/

Genes (19):
PCDHA11 PCDHA5 PCDHA6 PCDHA8 PCDHA13 MLYCD RPL23 PCDHA9 HSPA5 PCDHA12 PCDHA7 PCDHAC1 PCDHA2 VWA1 PCDHA3 PCDHA4 SLAIN2 AGAP1 SAMD1

Gene set: PCDHA10
